Gene list: Aorta-pulmonary artery fistula
Species: Homo sapiens
Database: Enrichr library Rare Diseases AutoRIF ARCHS4 Predictions
Set type: genes associated with a disease
Resource: https://amp.pharm.mssm.edu/geneshot/

Genes (200):
TNF, CARMIL1, SHF, GPR137B, SYT14, IL15RA, TMEM35B, DYNLT3, ICAM1, TMEM106A, RP11-628J14.1, LGMN, AC003989.4, PTGIR, FTH1, PFKFB2, ZNF66, CBX6, CCR5, SAMD12, ALG14, NINJ1, NIPAL4, SLC48A1, TMED4,
ZDHHC1, TMEM220, SLC41A2, IFIH1, SULT1A1, SPCS1, CALHM6, LILRB1, SOD2, PRELID3A, RNASEK-C17orf49, SOCS3, SEC22B, CYSTM1, SLC30A7, TRAF1, PPP1CB, LRP12, TNFSF9, ZNF688, AMPD3, MMP19, RP11-460G11.2, DNAJC3, SAR1A,
TIAL1, FNIP1, C1QA, PDGFA, CPNE8, IFI35, REEP3, CCRL2, SLX4IP, SCGN, NEURL3, RAB7B, FAM76A, HSD17B14, OR2B11, PALS2, G6PC2, INS, TMEM263, ETV3, P2RX4, IL1B, GCNT4, P2RX7, SLC43A2,
TNFAIP8, DRAM1, PRELID3B, RPS2P45, ZFP36L2, KLF15, GCH1, THAP5, ABC7-42418200C9.1, CD63, GPR35, TMBIM4, TSPYL1, HS3ST3B1, FTL, FFAR3, WI2-1896O14.1, SLC71A3P, TNIP1, SPHK1, CPE, GCG, KMO, TNIP3, MARVELD2,
CD80, TRA2A, SCARF1, LCLAT1, CHP1, NUDT19, BCL10, AICDA, PHKG1, RNASE1, PRXL2C, CD99, C2orf68, RPS3AP46, SLC2A6, TMEM179B, DCUN1D3, GPR132, SCG5, COXFA4L3, CCL2, SAR1B, IGHJ2P, SQOR, GTF2IRD2,
SLAMF7, PPIL6, SLC15A3, CSNK1A1, STRN3, CCNDBP1, TTI2, ATP6AP2, RP11-350G24.2, MTHFD2P1, CCL3L3, IFNL3P1, ETNK1, TMEM33, CXCL3, ATRAID, MIER1, GSTO2, RNF19B, RNASEK, SGPP2, SUSD6, PCDHB1, PNRC1, LACTB,
NAA20, LILRB5, TTR, IL27, SLAMF1, ADORA2A, HEXA, GPR84, C10orf95, DHX58, SLC30A8, KCNMB2, IRF5, CDKL1, SOCS1, CCL3, ACOD1, HMGN1P14, NPC2, RIN2, PLAUR, ZDHHC2, BROX, MARCKSL1P2, NFKBIE,
MICA, NDUFV2P1, IL1RN, RAD52, TLK1, ATP6V0E1, EHD1, SCG3, SSR4, CD274, MMP9, LKAAEAR1, KCNN4, PARVB, RP4-635E18.9, APOL2, LILRB4, WTAP, SRPRB, IAH1, ARGFXP1, CD40, QPCT, IL10, TTC39C
